Organism: Homo sapiens
Source: miEAA, GO Annotations indirect mature

microRNAs (3):
hsa-miR-375-3p, hsa-miR-484, hsa-miR-92a-3p

microRNA set: acireductone synthase activity (GO:0043874)
